GO term: eukaryotic translation initiation factor 2alpha kinase activity
Species: Dictyostelium discoideum
Database: Gene Ontology annotations
Description: Catalysis of the reaction: ATP + [eukaryotic translation initiation factor 2 alpha subunit] = ADP + [eukaryotic translation initiation factor 2 alpha subunit] phosphate.
Identifier: GO:0004694
Parent terms: is a protein serine/threonine kinase activity
Aspect: molecular function
Evidence codes: IBA biological aspect of ancestor; IEA electronic annotation; IMP mutant phenotype; ISS sequence or structural similarity

Genes annotated directly (3):
- ifkC (GCN2 subfamily protein kinase): enables, IEA; IBA
- ifkB (GCN2 subfamily protein kinase): enables, IEA; IBA; ISS PMID:12697064
- ifkA (GCN2 subfamily protein kinase): enables, IMP (has input eIF2s1; part of cellular response to starvation) PMID:12697064; IBA; ISS PMID:12697064

Genes annotated directly: enables, IBA (5):
DDB_G0268642, DDB_G0269628, DDB_G0283065, DDB_G0295843, DDB_G0283301
